syndromic X-linked intellectual disability Lubs type
Mus musculus, Alliance of Genome Resources disease annotations

A syndromic X-linked intellectual disability characterized by moderate to profound intellectual disability, infantile hypotonia, mild dysmorphic features, poor speech development, autistic features, seizures, progressive spasticity, and recurrent infections in males that has material basis in duplication or triplication of the MECP2 gene on chromosome Xq28.

Identifier: DOID:0060799
Synonyms: Lubs X-linked mental retardation syndrome; MECP2 duplication syndrome; MRXSL; syndromic X-linked intellectual developmental disorder, Lubs type; syndromic X-linked mental retardation, Lubs type; trisomy Xq28
Parent terms: is a syndromic X-linked intellectual disability; is a chromosomal duplication syndrome; is a gene duplication disease
Evidence codes: IEA electronic annotation

Associated genes (1):
- Mecp2 (methyl CpG binding protein 2): implicated via orthology, IEA based on MECP2 (Hsa)
